# Asbestosis

Organism: Homo sapiens
Source: DisGeNET, curated associations
Class: Disease or Syndrome

Associated genes (14):
- NOS2 (nitric oxide synthase 2): score 0.50; CTD; 1 papers
- GSTT1 (glutathione S-transferase theta 1): score 0.32; CTD; 1 papers
- SERPINA1 (serpin family A member 1): score 0.31; CTD; 1 papers
- ARG1 (arginase 1): score 0.30; CTD; 1 papers
- DDIT3 (DNA damage inducible transcript 3): score 0.30; CTD; 1 papers
- CFD (complement factor D): score 0.30; CTD; 1 papers
- HSPA5 (heat shock protein family A (Hsp70) member 5): score 0.30; CTD; 1 papers
- PRDX1 (peroxiredoxin 1): score 0.30; CTD; 1 papers
- SPP1 (secreted phosphoprotein 1): score 0.30; CTD; 2 papers
- PRDX2 (peroxiredoxin 2): score 0.30; CTD; 1 papers
- TNF (tumor necrosis factor): score 0.30; CTD; 1 papers
- TPM4 (tropomyosin 4): score 0.30; CTD; 1 papers
- ATF6 (activating transcription factor 6): score 0.30; CTD; 1 papers
- NLRP3 (NLR family pyrin domain containing 3): score 0.30; CTD; 1 papers

UMLS: C0003949
